Organism: Homo sapiens
Source: Harmonizome dataset PFOCR Pathway Figure Associations 2024
Set type: pathway
Association: protein-pathway associations extracted from figures in published literature
Measurement: association by literature curation

Genes (8):
CDH1, CDH2, FURIN, LIN28A, LIN28B, MECP2, NANOG, SOX2

Gene list: PMC10216337__F3
Schematic representing the suggested roles of and molecular pathways involving MeCP2 in pancreatic cancer (Pathway Figure Optical Character Recognition, )
Study: PMC10216337
Link: https://pfocr.wikipathways.org/figures/PMC10216337__F3.html
